# positive regulation of cell-substrate adhesion

Organism: Homo sapiens
Source: miEAA, miRPathDB GO Biological process mature

microRNAs (17):
hsa-miR-205-5p, hsa-miR-31-5p, hsa-miR-195-5p, hsa-miR-29b-3p, hsa-miR-199a-5p, hsa-miR-206, hsa-miR-199a-3p, hsa-miR-126-3p, hsa-miR-6716-3p, hsa-miR-30a-3p, hsa-miR-27a-5p, hsa-miR-145-5p, hsa-miR-29c-3p, hsa-miR-155-5p, hsa-miR-200c-3p, hsa-miR-29a-3p, hsa-miR-1-3p
